# dysautonomia

Organism: Homo sapiens
Source: Harmonizome dataset HPO Gene-Disease Associations
Set type: phenotype
Association: gene-phenotype associations by mapping disease genes to disease phenotypes
Measurement: association by data aggregation

Dysfunction of the autonomic nervous system. (Human Phenotype Ontology, HP_0002459)

Genes (14):
AAAS, ATXN3, BRAT1, ECE1, GLA, GMPPA, LIFR, LMNB1, NTRK1, PRNP, SCN11A, SNCA, TTR, WDR45

Link: http://compbio.charite.de/hpoweb/showterm?id=HP:0002459
